Organism: Gallus gallus
Source: Gene Ontology annotations
Aspect: molecular function
Evidence codes: IDA direct assay; IEA electronic annotation; IPI physical interaction

Genes annotated directly (5):
- ACTN1 (actinin, alpha 1): enables, IDA PMID:8037676
- CSRP1 (cysteine and glycine rich protein 1): enables, IPI with ACTN1 PMID:10506181; IPI with ACTN1 (occurs in gizzard smooth muscle) PMID:9314536
- PDLIM3 (PDZ and LIM domain 3): enables, IPI with ACTN1 (occurs in fibroblast) PMID:10506181
- VCL (vinculin): enables, IDA PMID:8037676
- ZYX (zyxin): enables, IPI with ACTN1 PMID:8294495

Genes annotated directly: enables, IEA (7):
- CACNA1C (calcium voltage-gated channel subunit alpha1 C)
- CACNA1D (calcium voltage-gated channel subunit alpha1 D)
- DAG1 (dystroglycan 1)
- LRRC10 (leucine rich repeat containing 10)
- MAGI1 (membrane associated guanylate kinase, WW and PDZ domain containing 1)
- PKD2L1 (polycystin 2 like 1, transient receptor potential cation channel)
- RARA (retinoic acid receptor alpha)

Further genes annotated to more specific terms (7):
- MYPN (myopalladin)
- LDB3 (LIM domain binding 3)
- PDLIM5 (PDZ and LIM domain 5)
- PDLIM7 (PDZ and LIM domain 7)
- NRAP (nebulin-related anchoring protein)
- A0A8V0ZUU8
- PDLIM4 (PDZ and LIM domain 4)

GO term: alpha-actinin binding
Binding to alpha-actinin, one of a family of proteins that cross-link F-actin as antiparallel homodimers. Alpha-actinin has a molecular mass of 93-103 KDa; at the N-terminus there are two calponin homology domains, at the C-terminus there are two EF-hands. These two domains are connected by the rod domain. This domain is formed by triple-helical spectrin repeats.
Identifier: GO:0051393
Parent terms: is a actinin binding
Child terms with annotated genes: muscle alpha-actinin binding (10)
